regulation of blood circulation
Danio rerio, Gene Ontology annotations

Any process that modulates the frequency, rate or extent of blood circulation.

Identifier: GO:1903522
Parent terms: is a regulation of system process
Regulates: regulates blood circulation
Child terms with annotated genes: regulation of heart contraction (41); regulation of vasoconstriction (15); negative regulation of blood circulation (2); positive regulation of blood circulation (6)
Aspect: biological process
Evidence codes: IEA electronic annotation

Genes annotated directly (1):
- nos1 (nitric oxide synthase 1 (neuronal)): involved in, IEA

Further genes annotated to more specific terms (56):
- strip2 (striatin interacting protein 2)
- pkd2 (polycystic kidney disease 2)
- adra1d (adrenoceptor alpha 1D)
- isl1a (ISL LIM homeobox 1a)
- adm2b (adrenomedullin 2b)
- phox2ba (paired like homeobox 2Ba)
- foxn4 (forkhead box N4)
- chd7 (chromodomain helicase DNA binding protein 7)
- agtr1b (angiotensin II receptor, type 1b)
- agtr1a (angiotensin II receptor, type 1a)
- calhm5.1 (calcium homeostasis modulator family member 5, tandem duplicate 1)
- mybpc3 (myosin binding protein C3)
- spx (spexin hormone)
- sorbs2b (sorbin and SH3 domain containing 2b)
- abcc9 (ATP binding cassette subfamily C member 9)
- adra2db (adrenergic, alpha-2D-, receptor b)
- apela (apelin receptor early endogenous ligand)
- gja3 (gap junction protein, alpha 3)
- melk (maternal embryonic leucine zipper kinase)
- tmem161b (transmembrane protein 161B)
- pln1 (phospholamban 1)
- adma (adrenomedullin a)
- s100a1 (S100 calcium binding protein A1)
- scn12aa (sodium channel, voltage gated, type XII, alpha a)
- wtip (WT1 interacting protein)
- skia (SKI proto-oncogene a)
- popdc2 (popeye domain cAMP effector 2)
- tafazzin (tafazzin, phospholipid-lysophospholipid transacylase)
- atp2a2a (ATPase sarcoplasmic/endoplasmic reticulum Ca2+ transporting 2a)
- grk3 (G protein-coupled receptor kinase 3)
- rnf207b (ring finger protein 207b)
- oxtra (oxytocin receptor a)
- avpr2ab (arginine vasopressin receptor 2a, duplicate b)
- edn2 (endothelin 2)
- grk5 (G protein-coupled receptor kinase 5)
- avpr2aa (arginine vasopressin receptor 2a, duplicate a)
- edn3b (endothelin 3b)
- si:dkey-28b4.8 (si:dkey-28b4.8)
- avpr2b.1 (arginine vasopressin receptor 2b, tandem duplicate, 1)
- vapa (VAMP (vesicle-associated membrane protein)-associated protein A)
- tbx2b (T-box transcription factor 2b)
- tmem65 (transmembrane protein 65)
- htr1aa (5-hydroxytryptamine receptor 1A a)
- adrb2b (adrenoceptor beta 2, surface b)
- mcu (mitochondrial calcium uniporter)
- desma (desmin a)
- apln (apelin)
- kcne4 (potassium voltage-gated channel subfamily E regulatory subunit 4)
- admb (adrenomedullin b)
- adra2c (adrenoceptor alpha 2C)
- vegfaa (vascular endothelial growth factor Aa)
- tnni3k (TNNI3 interacting kinase)
- gja5a (gap junction protein, alpha 5a)
- emd (emerin)
- si:ch211-202p1.5 (si:ch211-202p1.5)
- oxtrb (oxytocin receptor b)
